DNA-templated transcription
Homo sapiens, Harmonizome dataset GO Biological Process Annotations 2025

Link: http://amigo.geneontology.org/amigo/term/GO:0006351
Set type: biological process
Association: gene-biological process associations from curated gene annotations
Measurement: association by literature curation

Genes (204):
SPNS1, THRA, POLR2H, UBTF, TWNK, TAF11, POLR2K, ELL3, POLR2C, DEK, FUBP3, GTF2H5, E2F1, PAX5, ERCC3, NIFK, GTF3C5, PDE10A, ERCC2, TAF13, ZNF141, BAZ2A, GTF2A2, POLR3H, SNAPC2,
IRF3, TAF10, TEFM, GTF3C4, TTF1, GTF3C2, SLC25A33, TRIM24, EREG, ELOA2, PIR, USPL1, PARP1, SCX, MED4, POLR2E, GCM2, CEBPD, TAF1A, CREBL2, MTERF1, LHX1, PAX1, GTF3A, POLR3A,
GMEB2, MNT, SMIM44, CCNT1, MAF, CDK9, KLF13, POLR3K, XAB2, ABT1, CAVIN1, HSF2BP, TCEA1, NFKB1, TAF7, RBMX, YBX2, NFX1, PAX8, NFAT5, MTERF4, NAT14, TAF5, TP53, TRIP11,
SOX5, CDK7, RREB1, GTF2H4, IRF9, GTF2H3, TAF1, SMAD1, CBFB, IVNS1ABP, GTF2B, TFAM, POLR2I, TBPL2, PWP1, RNPS1, GTF2H2, GTF2A1, RRAGC, NFIX, TAF5L, RSF1, POLR2J, SNAPC3, GTF2E2,
TAF1B, SMN1, TCFL5, EPC1, MTERF3, CREB3L4, POLR2F, CRCP, TBP, DEAF1, MLF1, SETX, GTF3C6, POLR2B, POLR2J3, MED16, TFB2M, ETV7, SMAD4, ATF4, TCEA2, ERCC6, CCNT2, FOXO3, SUPT16H,
POLR2J2, FOXE3, DDX56, PKNOX1, SMARCA5, NFYA, PPP5C, PTMA, GTF2E1, NCOA6, TSC22D1, UBTFL1, MEF2A, PMF1-BGLAP, POLR1G, MKRN2, POLR1D, NR4A2, GLIS3, ETV1, ARRB2, TFDP1, RPAP2, TBPL1, CDK12,
THRB, POLRMT, NFE2L3, PRMT5, ETS1, POLR2D, HOXD3, NKX3-2, TAF4, MBD1, TAF12, TAF6, BRF1, TRIP13, CCNK, MARS1, COPS2, FAM170A, DTX1, DRAP1, NKX2-8, ZNF345, THAP1, ANG, NOCT,
GCM1, HIPK3, RO60, POLR2G, POLR2L, NFKBIB, MRPL12, SIRT7, BTBD18, TTF2, POLR2A, SMAD2, XBP1, GTF3C1, POLR3G, SPTY2D1, MED20, GTF2F1, DDX5, POLR3GL, CCDC124, GTF2F2, ZBTB7B, GTF2H1, TAF1C,
TOPORS, GTF3C3, STON1-GTF2A1L, CEBPA
